Organism: Mus musculus
Source: Alliance of Genome Resources disease annotations
Evidence codes: IEA electronic annotation

Associated genes (1):
- Pex6 (peroxisomal biogenesis factor 6): implicated via orthology, IEA based on PEX6 (Hsa)

Disease: peroxisome biogenesis disorder 4A
A Zellweger syndrome that has material basis in homozygous or compound heterozygous mutation in the PEX6 gene on chromosome 6p21.1.
Identifier: DOID:0080479
Synonyms: PBD4A; PEROXISOME BIOGENESIS DISORDER 4A (ZELLWEGER); peroxisome biogenesis disorder, complementation group 4
Parent terms: is a peroxisomal biogenesis disorder; is a Zellweger syndrome
